Disease: autosomal dominant distal hereditary motor neuronopathy 7
Species: Mus musculus
Database: Alliance of Genome Resources disease annotations
Description: An autosomal dominant distal hereditary motor neuronopathy that is characterized by slowly progressive distal atrophy and weakness affecting first the upper limbs and later the lower limbs and vocal cord paresis and that has material basis in heterozygous mutation in the SLC5A7 gene on 2q12.3.
Identifier: DOID:0111199
Synonyms: dHMN7; DHMN7A; DHMNVP; DHMNVPy; distal hereditary motor neuronopathy, Harding type VIIA; distal hereditary motor neuronopathy type 7
Parent terms: is a autosomal dominant distal hereditary motor neuronopathy; is a motor peripheral neuropathy; is a Vocal Cord Paralysis
Evidence codes: IEA electronic annotation

Associated genes (1):
- Slc5a7 (solute carrier family 5 (choline transporter), member 7): implicated via orthology, IEA based on SLC5A7 (Hsa)
